# pre-B-lymphocyte

Organism: Mus musculus
Source: TISSUES (Jensen lab), knowledge channel; confidence from 1 to 5
Aspect: BrendaTissueOBO

Genes annotated directly: confidence 4, UniProtKB-RC (10):
- Pou2f2 (POU domain, class 2, transcription factor 2)
- Cxcr4 (C-X-C motif chemokine receptor 4)
- Mapk3 (mitogen-activated protein kinase 3)
- Bcl2l1 (BCL2-like 1)
- Tmed1 (transmembrane p24 trafficking protein 1)
- Myl10 (myosin, light chain 10, regulatory)
- Iqgap1 (IQ motif containing GTPase activating protein 1)
- Cd47 (CD47 antigen (Rh-related antigen, integrin-associated signal transducer))
- Map4k1 (mitogen-activated protein kinase kinase kinase kinase 1)
- Dido1 (death inducer-obliterator 1)

Identifier: BTO:0001133
Parent terms: is a pro-B-lymphocyte
